Organism: Mus musculus
Source: Gene Ontology annotations
Aspect: cellular component
Evidence codes: EXP inferred from experiment; IBA biological aspect of ancestor; IDA direct assay; IEA electronic annotation; ISO sequence orthology

Genes annotated directly (22):
- Cdc14a (CDC14 cell division cycle 14A): located in, IDA PMID:29293958
- Cdh23 (cadherin related 23 (otocadherin)): located in, IDA (part of vestibular hair cell; part of inner ear vestibular component) PMID:12485990; IDA (part of vestibular hair cell; part of saccule) PMID:17050716; IDA (part of vestibular hair cell; part of utricle) PMID:17050716; IDA (part of cochlear outer hair cell; part of cochlea) PMID:24920589
- Ceacam16 (CEA cell adhesion molecule 16): located in, IDA (part of cochlear outer hair cell; part of cochlea) PMID:21368133
- Coro1a (coronin, actin binding protein 1A): is active in, EXP PMID:26754646
- Eps8 (EGFR pathway substrate 8): located in, IDA PMID:23918390; IEA
- Eps8l1 (EPS8 signaling adaptor L1): located in, IEA
- Eps8l2 (EPS8-like 2): located in, IDA PMID:23918390; IEA
- Espn (espin): is active in, EXP PMID:26754646; IBA | located in, IDA (part of cochlear inner hair cell) PMID:22264607; IDA PMID:26754646
- Espnl (espin-like): is active in, EXP PMID:26754646; IBA | located in, IDA PMID:26926603
- Homer2 (homer scaffolding protein 2): located in, IDA PMID:25816005
- Lhfpl5 (lipoma HMGIC fusion partner-like 5): located in, IDA (part of auditory hair cell; part of cochlear duct) PMID:23217710
- Morn4 (MORN repeat containing 4): is active in, EXP PMID:26754646 | located in, IDA PMID:26754646
- Myo3a (myosin IIIA): is active in, EXP PMID:26754646; IBA | located in, IDA (part of cochlear inner hair cell) PMID:21165622; IDA (part of cochlear outer hair cell) PMID:21165622; IDA (part of cochlear inner hair cell) PMID:22264607; IDA PMID:26754646; 1 more
- Myo3b (myosin IIIB): is active in, EXP PMID:26754646; IBA | located in, IDA (part of cochlear inner hair cell) PMID:22264607; IDA (part of vestibular hair cell) PMID:22264607; IDA PMID:26754646; IEA
- Nherf1 (NHERF family PDZ scaffold protein 1): located in, IDA (part of cochlear outer hair cell; part of cochlea) PMID:24920589
- Pdzd7 (PDZ domain containing 7): is active in, IBA
- Pkhd1l1 (polycystic kidney and hepatic disease 1-like 1): located in, IDA (part of cochlear outer hair cell; part of cochlea) PMID:31444330
- Strc (stereocilin): is active in, IBA | located in, IDA PMID:18849963; IDA PMID:21165971; IDA (part of cochlear outer hair cell; part of cochlea) PMID:24920589; IDA (part of auditory hair cell; part of cochlea) PMID:31448880
- Tmc1 (transmembrane channel-like gene family 1): located in, IDA (part of ear hair cell) PMID:22105175
- Tmc2 (transmembrane channel-like gene family 2): located in, IDA (part of ear hair cell) PMID:22105175
- Ush1c (USH1 protein network component harmonin): is active in, IBA
- Whrn (whirlin): is active in, IBA | located in, IDA (part of cochlear inner hair cell; part of cochlea) PMID:24334608; IDA (part of cochlear outer hair cell; part of cochlea) PMID:24334608; IDA (part of cochlear inner hair cell; part of cochlea) PMID:31448880; IDA (part of cochlear outer hair cell; part of cochlea) PMID:31448880; 2 more

GO term: stereocilium tip
A distinct compartment at the tip of a stereocilium, distal to the site of attachment to the apical cell surface. It consists of a dense matrix bridging the barbed ends of the stereocilium actin filaments with the overlying plasma membrane, is dynamic compared to the shaft, and is required for stereocilium elongation.
Identifier: GO:0032426
Parent terms: is a cellular anatomical structure; part of stereocilium
